Transcription factor: SLC2A4RG (SLC2A4 regulator)
Species: Homo sapiens
Database: ChEA3 tissue library, colon
Content: genes co-expressed with the factor in samples of this tissue

Co-expressed genes (300):
UBE2M NUBP2 RPS16 TMED1 TSEN34 STK32C PPP1R35 NOC4L CCDC124 GPS1 SCYL1 TRAPPC2L PDRG1 POLD1 SNRPD2 BANF1 ACD C11orf68 CCDC85B ANP32B NAA10 MLF2 CUEDC2 DPP7 MLST8
SLC4A2 GET3 PRMT1 U2AF2 SSNA1 PPP1R14B RPS6KA4 FPGS EMD GNB2 CIZ1 SLC25A22 EEFSEC MRPL28 PQBP1 SPOUT1 TCEA2 GPX4 PUF60 NELFB TMEM147 PYCR2 SCNN1D NCAPH2 MEN1
NSUN5 NAT14 RNF167 TRIM28 APRT TBL3 ZNF579 LAGE3 CPNE1 FARSA PELP1 G6PD TAF6 PRPF6 MRPS34 UBE2J2 ABHD16B MRGBP ZNF428 BCL2L12 TOMM40 PKMYT1 PTPA PAXX ADISSP
HSF1 TACC3 OGFR SNAPC4 H2AX DYNC2I2 UBE2S PERM1 CNOT3 CHERP STMN3 EIF5A ATAD3A PCGF2 PDAP1 PEX10 PHF19 SIGMAR1 RUVBL2 SIVA1 MRPS2 FBL SARS2 E2F1 DDX41
HMBS PROSER2 PIH1D1 PSMA7 IFRD2 TOMM6 XAB2 GPX1 NUDT1 ZNHIT2 TSR3 PTPMT1 POP7 CCDC102A SGTA SMYD5 DCAF15 AC112497.1 BBLN NSMCE1 THOC6 SRM NDOR1 ZNF865 RRP9
MRPL38 DUS3L CD81 YDJC SMPD4 CTU1 SNTA1 AURKAIP1 SAE1 SSBP4 PTOV1 MYBL2 FBRSL1 BCL2L1 POLRMT HRAS GADD45GIP1 DPH7 NAT9 P3H3 ATIC MRPL17 ZDHHC8 CDC20 SNRPB
SLX9 KREMEN2 FANCG ERF SLC52A2 GNB3 RNF26 SZRD1 EXOSC4 CTU2 MYPOP MRPS24 RHBDD3 ATOX1 PSMB7 LTBP3 NAA80 CCDC86 ERI3 SLC19A1 TKT CLPP TRMT1 ATP6V0C SAC3D1
MRPS12 AURKB RNF208 TPD52L2 BOP1 IMP4 AMDHD2 THOP1 DTYMK TMEM151A CCDC137 SLC35B2 RANGAP1 USP39 RTF2 AP2S1 PTGES2 BRAT1 NAP1L4 PAFAH1B3 CDC25B FAU PAF1 PPP5C MRPS26
MLLT1 TOMM34 RPL8 GRWD1 SPINDOC RNPS1 TMEM203 KRI1 NPRL3 GAMT MON1A ACTR5 NXT1 ARF5 DDX54 PACSIN1 RFXANK RASGEF1C DHX34 TYMS PPP6R1 CUEDC1 DRAP1 HMG20B ART5
MRTO4 GSTO1 ENKD1 KLC2 PLEKHN1 ENTREP3 DNLZ TEDC2 PES1 FBXO41 YBX3 NACC1 NOP2 MRPS15 LY6E INPP5E HCN2 KATNB1 TCOF1 TREX2 KLF16 SNRPA CTD-2510F5.6 TMEM201 RAB3IL1
IRF2BP1 ZMYND19 ZNF777 MFSD12 DNTTIP1 EIF3G COPS6 WBP2 EEF1D MAP7D1 SHARPIN TNFRSF12A RALY VARS1 MCRS1 PSMD13 RNH1 LIG1 B4GALT7 YJU2 PLK1 KEAP1 PANK4 BYSL TRMT112
ERCC2 SCARB1 SELENOH PTDSS2 SART1 RBM14 CHID1 PRCC USP5 BCL9L GUK1 SETD1A ATXN7L2 DPH2 SENP3 FAM50A HAGHL SYMPK LONP1 SNRPC NTF4 PDLIM7 ATAD3B CLASRP STUB1
